GO term: choline binding
Species: Gallus gallus
Database: Gene Ontology annotations
Description: Binding to choline, the amine 2-hydroxy-N,N,N-trimethylethanaminium.
Identifier: GO:0033265
Parent terms: is a cation binding
Aspect: molecular function
Evidence codes: IEA electronic annotation

Genes annotated directly (1):
- FLVCR2 (feline leukemia virus subgroup C cellular receptor family member 2): enables, IEA
